cytoplasmic sequestering of transcription factor (GO:0042994)
Homo sapiens, miEAA, GO Annotations indirect mature

microRNAs (152):
hsa-miR-888-3p, hsa-miR-3132, hsa-miR-200c-3p, hsa-miR-548ab, hsa-miR-6743-5p, hsa-miR-623, hsa-miR-484, hsa-miR-4287, hsa-miR-559, hsa-miR-4773, hsa-miR-891a-5p, hsa-miR-920, hsa-miR-3192-5p, hsa-miR-6731-5p, hsa-miR-181a-2-3p, hsa-let-7b-5p, hsa-miR-4306, hsa-miR-4691-5p, hsa-miR-3620-3p, hsa-miR-7-5p, hsa-miR-548a-5p, hsa-miR-6788-3p, hsa-miR-5192, hsa-miR-211-5p, hsa-miR-24-3p,
hsa-miR-6721-5p, hsa-miR-214-3p, hsa-miR-26b-5p, hsa-miR-3681-3p, hsa-miR-935, hsa-miR-548ay-5p, hsa-miR-6730-3p, hsa-miR-200b-3p, hsa-miR-4292, hsa-miR-548b-5p, hsa-miR-1229-5p, hsa-miR-21-5p, hsa-miR-504-5p, hsa-miR-6836-5p, hsa-miR-548y, hsa-miR-6769a-5p, hsa-miR-335-5p, hsa-miR-141-5p, hsa-miR-20a-5p, hsa-miR-1207-5p, hsa-miR-412-3p, hsa-miR-6824-5p, hsa-miR-548c-5p, hsa-miR-5591-5p, hsa-miR-6766-5p,
hsa-miR-6756-5p, hsa-miR-548o-5p, hsa-miR-128-3p, hsa-miR-6756-3p, hsa-miR-5006-3p, hsa-miR-6769b-5p, hsa-miR-4252, hsa-miR-204-5p, hsa-miR-4763-3p, hsa-miR-6734-3p, hsa-miR-216a-3p, hsa-miR-8085, hsa-miR-6770-3p, hsa-miR-548w, hsa-miR-4685-3p, hsa-miR-141-3p, hsa-miR-93-5p, hsa-miR-942-5p, hsa-miR-6777-3p, hsa-miR-4787-5p, hsa-miR-451a, hsa-miR-378a-3p, hsa-miR-548d-5p, hsa-miR-4462, hsa-miR-548au-5p,
hsa-miR-1909-3p, hsa-miR-3914, hsa-miR-6820-5p, hsa-miR-6791-5p, hsa-miR-429, hsa-miR-4441, hsa-miR-548am-5p, hsa-miR-548bb-5p, hsa-miR-548i, hsa-miR-6726-5p, hsa-miR-6749-3p, hsa-miR-185-5p, hsa-miR-486-3p, hsa-miR-615-3p, hsa-miR-1234-3p, hsa-miR-4467, hsa-miR-196a-5p, hsa-miR-3127-3p, hsa-miR-7107-5p, hsa-miR-4751, hsa-miR-30e-3p, hsa-miR-548j-5p, hsa-miR-6753-5p, hsa-miR-7113-5p, hsa-miR-127-5p,
hsa-miR-548aq-5p, hsa-miR-377-3p, hsa-miR-6813-5p, hsa-miR-6792-3p, hsa-miR-4300, hsa-miR-548ap-5p, hsa-miR-6760-5p, hsa-miR-126-3p, hsa-miR-324-5p, hsa-miR-29a-3p, hsa-miR-873-5p, hsa-miR-93-3p, hsa-miR-6754-5p, hsa-miR-4755-5p, hsa-miR-197-5p, hsa-miR-200a-3p, hsa-miR-4667-3p, hsa-miR-381-3p, hsa-miR-3679-3p, hsa-miR-548ad-5p, hsa-miR-92b-3p, hsa-miR-4644, hsa-miR-4688, hsa-miR-6888-5p, hsa-miR-8084,
hsa-miR-6132, hsa-miR-4270, hsa-miR-5088-3p, hsa-miR-4278, hsa-miR-2277-3p, hsa-miR-548ar-5p, hsa-miR-548ae-5p, hsa-miR-6840-3p, hsa-miR-3667-3p, hsa-miR-6826-3p, hsa-miR-548as-5p, hsa-miR-1470, hsa-miR-548h-5p, hsa-miR-6719-3p, hsa-miR-6827-5p, hsa-miR-6722-3p, hsa-miR-548ak, hsa-miR-17-5p, hsa-miR-6789-5p, hsa-miR-4704-3p, hsa-miR-6085, hsa-miR-106b-5p, hsa-miR-8485, hsa-miR-6090, hsa-miR-8065,
hsa-miR-4469, hsa-miR-378a-5p
